gastrointestinal carcinoma
Homo sapiens, Rat Genome Database disease ontology annotations

A gastrointestinal system cancer that has material basis in epithelial cells.

Identifier: DOID:0050922
Synonyms: digestive system carcinoma
Parent terms: is a carcinoma; is a gastrointestinal system cancer
Evidence codes: IAGP association of genotype and phenotype; IEP expression pattern

Genes annotated directly (4):
- ELN (elastin): IAGP from ClinVar PMID:25741868
- GRB7 (growth factor receptor bound protein 7): IEP PMID:16849520
- NOD2 (nucleotide binding oligomerization domain containing 2): IAGP PMID:20230816
- STK11 (serine/threonine kinase 11): IAGP from ClinVar PMID:19892943
